Organism: Saccharomyces cerevisiae S288C
Source: Gene Ontology annotations
Aspect: molecular function
Evidence codes: EXP inferred from experiment; IDA direct assay; IEA electronic annotation; IMP mutant phenotype; RCA reviewed computational analysis

Genes annotated directly (7):
- HYR1 (peroxiredoxin HYR1): enables, IMP PMID:10480913; IDA PMID:19755417; IEA; RCA (part of glutathione metabolic process; occurs in cytosol; has input hydrogen peroxide; has input glutathionate(1-); has output water)
- GTT1: enables, IDA PMID:16709151; IEA
- GPX2: enables, IMP PMID:10480913; IDA PMID:11445588; IDA (has input hydroperoxide) PMID:11875065; IEA; 1 more
- GRX2 (dithiol glutaredoxin GRX2): enables, EXP PMID:11875065; IDA PMID:12684511; IDA PMID:18992757; IEA
- GRX1 (dithiol glutaredoxin GRX1): enables, IDA (has input hydroperoxide) PMID:11875065; IDA PMID:12684511; IDA PMID:18992757; IEA
- URE2: enables, IDA PMID:15371425; IEA
- GPX1: enables, IMP PMID:10480913; EXP PMID:20572871; EXP PMID:22659048; IEA; 1 more

GO term: glutathione peroxidase activity
Catalysis of the reaction: 2 glutathione + H2O2 = oxidized glutathione + 2 H2O.
Identifier: GO:0004602
Parent terms: is a peroxidase activity
